Curated Gene Ontology annotations of one organism (part 1 of 5)
Evidence codes: IDA direct assay; IPI physical interaction; ISS sequence or structural similarity

BAT3 complex (cellular component, GO:0071818)
- UBL4A (Ubiquitin-like protein 4A): part of, ISS

BRCA1-A complex (cellular component, GO:0070531)
- BRCC3 (Lys-63-specific deubiquitinase BRCC36): part of, ISS
- BABAM1 (BRISC and BRCA1-A complex member 1): part of, ISS

BRISC complex (cellular component, GO:0070552)
- BRCC3: part of, ISS
- BABAM1: part of, ISS

FAR/SIP/STRIPAK complex (cellular component, GO:0090443)
- CTTNBP2 (Cortactin-binding protein 2): part of, ISS

Golgi apparatus (cellular component, GO:0005794)
- BPNT2 (Golgi-resident adenosine 3',5'-bisphosphate 3'-phosphatase): located in, ISS
- PLSCR1 (Phospholipid scramblase): located in, ISS
- PRNP (Major prion protein): located in, ISS
- ARL1 (ADP-ribosylation factor-like protein 1): located in, ISS
- PCSK9 (Proprotein convertase subtilisin/kexin type 9): located in, ISS

Golgi cisterna (cellular component, GO:0031985)
- GGTA1 (N-acetyllactosaminide alpha-1,3-galactosyltransferase): located in, ISS

Golgi membrane (cellular component, GO:0000139)
- PI4KB (Phosphatidylinositol 4-kinase beta): located in, ISS
- STEAP2 (Metalloreductase STEAP2 isoform a): located in, ISS
- RHBDF1 (Inactive rhomboid protein 1): located in, ISS

SMAD protein complex (cellular component, GO:0071141)
- HMGA2 (High mobility group AT-hook 2): part of, ISS

actin cytoskeleton (cellular component, GO:0015629)
- IQGAP1 (Ras GTPase-activating-like protein IQGAP1): colocalizes with, ISS (part of neuron)

actin filament (cellular component, GO:0005884)
- AIF1 (Allograft inflammatory factor 1): colocalizes with, ISS

adherens junction (cellular component, GO:0005912)
- CDH2 (Cadherin-2): located in, ISS
- AHI1 (Jouberin): located in, ISS
- PTPRM (protein-tyrosine-phosphatase): located in, ISS

alveolar lamellar body (cellular component, GO:0097208)
- F6ZTE4 (Napsin-A): located in, ISS
- CTSH (Pro-cathepsin H): located in, ISS

anchoring junction (cellular component, GO:0070161)
- CXCR4 (C-X-C chemokine receptor type 4): located in, ISS
- CDH2: located in, ISS

apical part of cell (cellular component, GO:0045177)
- DPEP1 (Dipeptidase): located in, ISS

apical plasma membrane (cellular component, GO:0016324)
- CD34 (CD34 protein): located in, ISS
- CFTR (Cystic fibrosis transmembrane conductance regulator): located in, ISS
- HYAL2 (Hyaluronidase): located in, ISS
- PTPRO (Receptor-type tyrosine-protein phosphatase O): located in, ISS

axon (cellular component, GO:0030424)
- CDH2: located in, ISS
- MME (Neprilysin): located in, ISS

basal plasma membrane (cellular component, GO:0009925)
- CD34: located in, ISS

basolateral plasma membrane (cellular component, GO:0016323)
- MLC1 (Membrane protein MLC1): located in, ISS

bicellular tight junction (cellular component, GO:0005923)
- ACTN1 (F-actin cross-linking protein): located in, ISS

blood microparticle (cellular component, GO:0072562)
- TGFB1 (Transforming growth factor beta): located in, ISS

brush border (cellular component, GO:0005903)
- VCL (Vinculin): located in, ISS
- MME: located in, ISS
- MYO1B (Unconventional myosin-Ib): located in, ISS

calcineurin complex (cellular component, GO:0005955)
- PPP3CB (Serine/threonine-protein phosphatase): part of, ISS

caveola (cellular component, GO:0005901)
- CAV2 (Caveolin-2): located in, ISS PMID:15703204
- MLC1: located in, ISS
- CAV1 (Caveolin-1): located in, ISS

cell body (cellular component, GO:0044297)
- ACTA2 (Actin alpha 2, smooth muscle): located in, ISS (part of mesenchymal stem cell)
- DPYSL3 (Amidohydrolase-related domain-containing protein): located in, ISS

cell junction (cellular component, GO:0030054)
- CDH2: located in, ISS

cell leading edge (cellular component, GO:0031252)
- ACTN1: located in, ISS

cell periphery (cellular component, GO:0071944)
- MYO1B: located in, ISS

cell surface (cellular component, GO:0009986)
- F3 (Tissue factor): located in, ISS
- CDH2: located in, ISS
- TGFB1: located in, ISS
- HPN (Serine protease hepsin): located in, ISS
- SULF1 (Arylsulfatase): located in, ISS
- MBL2 (Mannose-binding protein C): located in, ISS
- CD40LG (CD40 ligand): located in, ISS
- BMP2 (Bone morphogenetic protein 2): located in, ISS
- VEGFA (Vascular permeability factor): located in, ISS
- PCSK9: located in, ISS

cell-cell contact zone (cellular component, GO:0044291)
- PKP4 (Plakophilin-4 isoform a): colocalizes with, ISS
- FLCN (Folliculin): colocalizes with, ISS

cell-cell junction (cellular component, GO:0005911)
- CDH2: located in, ISS
- AHI1: located in, ISS
- PKP4: located in, ISS
- HPN: located in, ISS (part of spiral ganglion neuron)

centriole (cellular component, GO:0005814)
- AHI1: located in, ISS
- SFI1 (Protein SFI1 homolog): located in, ISS

centrosome (cellular component, GO:0005813)
- AHI1: located in, ISS

chromatin (cellular component, GO:0000785)
- HMGB2 (High mobility group protein B2): located in, ISS

chromosome (cellular component, GO:0005694)
- HMGB1 (High mobility group protein B1): located in, ISS
- NR3C1 (Glucocorticoid receptor): located in, ISS
- PRM2 (Protamine-2): located in, ISS
- MYC (Myc proto-oncogene protein): located in, ISS

ciliary basal body (cellular component, GO:0036064)
- AHI1: located in, ISS

cilium (cellular component, GO:0005929)
- AHI1: located in, ISS

cis-Golgi network (cellular component, GO:0005801)
- ANGEL1 (RNA 2',3'-cyclic phosphatase ANGEL1): located in, ISS

clathrin-coated vesicle (cellular component, GO:0030136)
- MLC1: NOT located in, ISS

cytoplasm (cellular component, GO:0005737)
- CD34: located in, ISS
- MTMR1 (phosphatidylinositol-3,5-bisphosphate 3-phosphatase): located in, ISS
- GAS2L2 (Growth arrest specific 2 like 2): located in, ISS
- HAGH (Hydroxyacylglutathione hydrolase, mitochondrial): located in, ISS
- ACTA2: located in, ISS (part of mesenchymal stem cell)
- HMGB2: located in, ISS
- SETD3 (Actin-histidine N-methyltransferase): located in, ISS
- CHIT1 (Chitinase-3-like protein 1): located in, ISS
- GPX1 (Glutathione peroxidase 1): located in, ISS
- EIF4E (Eukaryotic translation initiation factor 4E): located in, ISS
- GSR (Glutathione reductase, mitochondrial): located in, ISS
- THOC2 (THO complex subunit 2): located in, ISS
- AIF1: located in, ISS
- EIF2S1 (Eukaryotic translation initiation factor 2 subunit 1): located in, ISS
- TGFB1: located in, ISS
- PKP4: located in, ISS
- HMGB1: located in, ISS
- OAS1 (2'-5' oligoadenylate synthase): located in, ISS
- FLNA (Calponin-homology (CH) domain-containing protein): located in, ISS
- HPN: located in, ISS
- FBP1 (Fructose-1,6-bisphosphatase 1): located in, ISS
- EEF2 (Elongation factor 2): located in, ISS
- F7IQI9 (UDENN FNIP1/2-type domain-containing protein): located in, ISS
- NR3C1: located in, ISS
- INPP5K (Inositol polyphosphate 5-phosphatase K): located in, ISS
- ARHGEF15 (DH domain-containing protein): located in, ISS
- BRCC3: located in, ISS
- EIF4G1 (Eukaryotic translation initiation factor 4 gamma 1 isoform 6): located in, ISS
- STAT1 (Signal transducer and activator of transcription): located in, ISS
- TNFAIP8L2 (Tumor necrosis factor alpha-induced protein 8-like protein 2): located in, ISS
- MLC1: located in, ISS
- RPS3A (Small ribosomal subunit protein eS1): located in, ISS
- CLEC3B (C-type lectin domain-containing protein): located in, ISS
- ARL1: located in, ISS
- F6WF88 (receptor protein-tyrosine kinase): located in, ISS
- SRY (Sex-determining region Y protein): located in, ISS
- CAV1: located in, ISS
- CFAP69 (Cilia- and flagella-associated protein 69): located in, ISS
- TRIM2 (Tripartite motif-containing protein 2): located in, ISS
- NR0B1 (Nuclear receptor subfamily 0 group B member 1): located in, ISS
- F7I1V8 (Testican-1): located in, ISS
- CCL3L3 (C-C motif chemokine): located in, ISS
- MYC: located in, ISS
- BABAM1: located in, ISS
- VEGFA: located in, ISS
- PCSK9: located in, ISS
- TES (Testin): located in, ISS
- SOD1 (Superoxide dismutase [Cu-Zn]): located in, ISS
- GAS2L1 (Growth arrest specific 2 like 1): located in, ISS
- FNIP2 (UDENN FNIP1/2-type domain-containing protein): located in, ISS
- FLCN: located in, ISS
- MME: located in, ISS
- SEPTIN8 (Septin-8): located in, ISS
- GPX4 (Phospholipid hydroperoxide glutathione peroxidase): located in, ISS
- MYO1B: located in, ISS

cytoplasmic cyclin-dependent protein kinase holoenzyme complex (cellular component, GO:0000308)
- CDK14 (Cyclin-dependent kinase 14): part of, ISS

cytoplasmic side of plasma membrane (cellular component, GO:0009898)
- PKP4: located in, ISS

cytoplasmic vesicle (cellular component, GO:0031410)
- MLC1: located in, ISS
- HYAL2: located in, ISS
- SOD1: located in, ISS

cytoskeleton (cellular component, GO:0005856)
- ACTG1 (Actin, cytoplasmic 2): located in, ISS
- PKP4: located in, ISS

cytosol (cellular component, GO:0005829)
- GPX1: located in, ISS
- PPM1F (Protein phosphatase 1F): located in, ISS
- EIF4EBP1 (Eukaryotic translation initiation factor 4E-binding protein 1): located in, ISS
- AIF1: located in, ISS
- PLSCR1: located in, ISS
- DNM1L (Dynamin-1-like protein): located in, ISS
- STEAP2: located in, ISS
- BTBD3 (BTB/POZ domain-containing protein 3): located in, ISS
- ANGEL1: located in, ISS
- HYAL2: located in, ISS
- CCL3L3: located in, ISS
- CTSH: located in, ISS
- SOD1: located in, ISS
- UBL4A: located in, ISS
- DPYSL3: located in, ISS
- GPX4: located in, ISS

dendrite (cellular component, GO:0030425)
- ARHGEF15: located in, ISS
- CRIPT (Cysteine-rich PDZ-binding protein): located in, ISS
- MME: located in, ISS

dendrite cytoplasm (cellular component, GO:0032839)
- SOD1: located in, ISS

dendritic shaft (cellular component, GO:0043198)
- CRIPT: located in, ISS

dendritic spine (cellular component, GO:0043197)
- CTTNBP2: located in, ISS
- CRIPT: located in, ISS
- PTPRO: located in, ISS

dense body (cellular component, GO:0097433)
- ACTN1: located in, ISS
- ACTG1: located in, ISS

desmosome (cellular component, GO:0030057)
- CDH2: located in, ISS
- PKP4: located in, ISS

early endosome (cellular component, GO:0005769)
- CXCR4: located in, ISS
- CFTR: located in, ISS
- STEAP2: located in, ISS
- MLC1: located in, ISS
- PCSK9: located in, ISS

early endosome membrane (cellular component, GO:0031901)
- CFTR: located in, ISS
- MCOLN3 (Mucolipin-3): located in, ISS

endocytic vesicle (cellular component, GO:0030139)
- HYAL2: located in, ISS

endoplasmic reticulum (cellular component, GO:0005783)
- CDS1 (Phosphatidate cytidylyltransferase): located in, ISS
- ATP10B (Phospholipid-transporting ATPase): located in, ISS
- CHIT1: located in, ISS
- SULF1: located in, ISS
- ANGEL1: located in, ISS
- MLC1: located in, ISS
- RHBDF1: located in, ISS
- PCSK9: located in, ISS

endoplasmic reticulum membrane (cellular component, GO:0005789)
- CDS1: located in, ISS
- CANX (Calnexin): located in, ISS
- CYP1A2 (Cytochrome P450 1A2): located in, ISS
- INSIG2 (Insulin-induced gene 2 protein): located in, ISS
- CFTR: located in, ISS
- HPN: located in, ISS
- F7IGC0 (Tyrosine-protein kinase receptor TYRO3): located in, ISS
- RHBDF1: located in, ISS

endosome (cellular component, GO:0005768)
- MLC1: located in, ISS
- CAV1: located in, ISS

exocytic vesicle (cellular component, GO:0070382)
- DPYSL3: colocalizes with, ISS

external side of plasma membrane (cellular component, GO:0009897)
- CD34: located in, ISS

extracellular matrix (cellular component, GO:0031012)
- TGFB3 (Transforming growth factor beta): located in, ISS
- TGFB2 (Transforming growth factor beta): located in, ISS

extracellular region (cellular component, GO:0005576)
- CKB (Creatine kinase B-type): located in, ISS
- IL17F (Interleukin-17F): located in, ISS
- HMGB2: located in, ISS
- CHIT1: located in, ISS
- TGFB2: located in, ISS
- CGA (Glycoprotein hormones alpha chain): located in, ISS
- IFNG (Interferon gamma): located in, ISS
- TGFB1: located in, ISS
- HMGB1: located in, ISS
- AGT (Angiotensinogen): located in, ISS
- SULF1: located in, ISS
- ASIP (Agouti-signaling protein): located in, ISS
- MBL2: located in, ISS
- CD40LG: located in, ISS
- REN (Renin): located in, ISS
- IBSP (Integrin-binding sialoprotein): located in, ISS
- CLEC3B: located in, ISS
- IL10 (Interleukin-10): located in, ISS
- PTGDS (Prostaglandin-H2 D-isomerase): located in, ISS
- WNT2 (Protein Wnt-2): located in, ISS
- WNT7A (Protein Wnt-7a): located in, ISS
- CAMP (Cathelicidin antimicrobial peptide): located in, ISS
- F6ZTE4: located in, ISS
- APOA1 (Apolipoprotein A-I): located in, ISS
- F7I1V8: located in, ISS
- CCL3L3: located in, ISS
- CTSH: located in, ISS
- VEGFA: located in, ISS
- DPYSL3: located in, ISS

filamentous actin (cellular component, GO:0031941)
- DPYSL3: part of, ISS

filopodium (cellular component, GO:0030175)
- ACTA2: located in, ISS (part of mesenchymal stem cell)
- MYO1B: located in, ISS

focal adhesion (cellular component, GO:0005925)
- ACTN1: located in, ISS
- ACTG1: located in, ISS
- GSN (Gelsolin): colocalizes with, ISS
- MYH9 (Myosin-9): colocalizes with, ISS
- PXN (Paxillin): located in, ISS

follicle-stimulating hormone complex (cellular component, GO:0016914)
- CGA: part of, ISS

glomerular endothelium fenestra (cellular component, GO:0036053)
- CD34: part of, ISS

granular component (cellular component, GO:0001652)
- CLEC3B: located in, ISS

growth cone (cellular component, GO:0030426)
- DPYSL3: located in, ISS

inner dense plaque of desmosome (cellular component, GO:0090637)
- ACTN1: located in, ISS
- VCL: located in, ISS

intercalated disc (cellular component, GO:0014704)
- CDH2: located in, ISS

intercellular bridge (cellular component, GO:0045171)
- CD34: located in, ISS

lamellipodium (cellular component, GO:0030027)
- ACTN1: located in, ISS
- ACTA2: located in, ISS (part of mesenchymal stem cell)
- AIF1: located in, ISS
- PTPRM: located in, ISS
- DPYSL3: located in, ISS

late endosome (cellular component, GO:0005770)
- CXCR4: located in, ISS
- PCSK9: located in, ISS

late endosome membrane (cellular component, GO:0031902)
- MCOLN3: located in, ISS

lateral plasma membrane (cellular component, GO:0016328)
- ACTN1: located in, ISS
- PTPRO: located in, ISS

lysosomal membrane (cellular component, GO:0005765)
- MCOLN3: located in, IDA PMID:29019979

lysosome (cellular component, GO:0005764)
- CD34: located in, ISS
- CXCR4: located in, ISS
- TNFAIP8L2: located in, ISS
- MLC1: located in, ISS
- HYAL2: located in, ISS
- F6ZTE4: located in, ISS
- CTSH: located in, ISS
- PCSK9: located in, ISS

membrane (cellular component, GO:0016020)
- GNAT1 (Guanine nucleotide-binding protein G(T) subunit alpha-1): located in, ISS (part of pinealocyte; part of pineal body)
- CFTR: located in, ISS
- GNAQ (Guanine nucleotide-binding protein subunit alpha): located in, ISS (part of retina; part of pineal body)
- GNA11 (Guanine nucleotide-binding protein subunit alpha): located in, ISS (part of retina; part of pineal body)
- REN: located in, ISS
- MLC1: located in, ISS
- MCOLN3: located in, IDA PMID:29019979
- RPE65 (Retinoid isomerohydrolase): located in, ISS
- NR0B1: located in, ISS
- TGFBR1 (TGF-beta receptor type-1): located in, ISS

membrane raft (cellular component, GO:0045121)
- PLSCR1: located in, ISS
- SULF1: located in, ISS
- PRNP: colocalizes with, ISS
- MLC1: located in, ISS
- HYAL2: located in, ISS
- CD19 (B-lymphocyte antigen CD19): located in, ISS
- CAV1: located in, ISS

microtubule (cellular component, GO:0005874)
- GAS2L2: colocalizes with, ISS
- GAS2L1: colocalizes with, ISS

microvillus (cellular component, GO:0005902)
- HYAL2: located in, ISS

midbody (cellular component, GO:0030496)
- PKP4: colocalizes with, ISS
- FLCN: colocalizes with, ISS

mitochondrial inner membrane (cellular component, GO:0005743)
- MT-CYB (Cytochrome b): located in, ISS
- MTHFD2L (Bifunctional methylenetetrahydrofolate dehydrogenase/cyclohydrolase 2, mitochondrial): located in, ISS

mitochondrial matrix (cellular component, GO:0005759)
- HAGH: located in, ISS
- HSD17B8 (Estradiol 17-beta-dehydrogenase 8): located in, ISS

mitochondrion (cellular component, GO:0005739)
- GPX1: located in, ISS
- GSR: located in, ISS
- DNM1L: located in, ISS
- TUSC3 (Tumor suppressor candidate 3): located in, ISS
- NR3C1: located in, ISS
- SOD1: located in, ISS
- MRPL9 (Large ribosomal subunit protein bL9m): located in, ISS
- GPX4: located in, ISS

mitotic spindle (cellular component, GO:0072686)
- PKP4: located in, ISS

neuromuscular junction (cellular component, GO:0031594)
- F7I1V8: located in, ISS

neuron projection (cellular component, GO:0043005)
- IQGAP1: located in, ISS

neuron projection terminus (cellular component, GO:0044306)
- MME: located in, ISS

neuronal cell body (cellular component, GO:0043025)
- HPN: located in, ISS
- CRIPT: located in, ISS
- SOD1: located in, ISS

node of Ranvier (cellular component, GO:0033268)
- F7I1V8: located in, ISS

non-motile cilium (cellular component, GO:0097730)
- AHI1: located in, ISS
- CFAP69: located in, ISS

nuclear chromosome (cellular component, GO:0000228)
- HMGA2: located in, ISS

nuclear envelope (cellular component, GO:0005635)
- F7IGC0: located in, ISS

nuclear membrane (cellular component, GO:0031965)
- HPN: colocalizes with, ISS

nuclear periphery (cellular component, GO:0034399)
- MSX1 (Homeobox protein MSX-1): is active in, ISS

nuclear speck (cellular component, GO:0016607)
- THOC2: located in, ISS
- NR3C1: located in, ISS
- SRY: located in, ISS

nucleolus (cellular component, GO:0005730)
- PLSCR1: located in, ISS
- STAT1: located in, ISS
- MYC: located in, ISS

nucleoplasm (cellular component, GO:0005654)
- MYC: located in, ISS

nucleus (cellular component, GO:0005634)
- SOX9 (Transcription factor SOX-9): located in, ISS
- HMGB2: located in, ISS
- SETD3: located in, ISS
- HMGA2: located in, ISS
- THOC2: located in, ISS
- AIF1: located in, ISS
- PROX1 (Prospero domain-containing protein): located in, ISS
- TGFB1: located in, ISS
- TBX1 (T-box domain-containing protein): located in, ISS
- F6R2V1 (Transcription factor AP-2 C-terminal domain-containing protein): located in, ISS
- PPARGC1A (Peroxisome proliferator-activated receptor gamma coactivator 1-alpha): located in, ISS
- HMGB1: located in, ISS
- CFTR: located in, ISS
- FLNA: located in, ISS
- SCX (BHLH domain-containing protein): located in, ISS
- F7IGC0: located in, ISS
- EEF2: located in, ISS
- BTBD3: located in, ISS
- NR3C1: located in, ISS
- BRCC3: located in, ISS
- STAT1: located in, ISS
- ANGEL1: located in, ISS
- TNFAIP8L2: located in, ISS
- ACTR6 (Actin-related protein 6): located in, ISS
- RPS3A: located in, ISS
- PRM2: located in, ISS
- SRY: located in, ISS
- A0A5F4VQM0 (Homeobox protein Nkx-3.1): located in, ISS
- NR0B1: located in, ISS
- MYC: located in, ISS
- BABAM1: located in, ISS
- OAS1: located in, ISS
- MSX1: located in, ISS
- SOD1: located in, ISS
- UBL4A: located in, ISS
- ESR2 (Estrogen receptor beta): located in, ISS
- FLCN: located in, ISS
- NRF1 (Nuclear respiratory factor 1 NLS/DNA-binding dimerisation domain-containing protein): located in, ISS

oligosaccharyltransferase complex (cellular component, GO:0008250)
- CHEK1 (Dolichyl-diphosphooligosaccharide--protein glycosyltransferase subunit STT3A): part of, ISS
- DAD1 (Dolichyl-diphosphooligosaccharide--protein glycosyltransferase subunit DAD1): part of, ISS

outer dense plaque of desmosome (cellular component, GO:0090636)
- ACTN1: located in, ISS
- VCL: located in, ISS

perinuclear region of cytoplasm (cellular component, GO:0048471)
- CD34: located in, ISS
- EIF4E: located in, ISS
- CAV2: located in, ISS PMID:18081315
- PKP4: located in, ISS
- PTPRM: located in, ISS
- ANGEL1: located in, ISS
- MLC1: located in, ISS
- HYAL2: located in, ISS

peroxisomal matrix (cellular component, GO:0005782)
- CAT (Catalase): located in, ISS

peroxisome (cellular component, GO:0005777)
- NUDT7 (Nudix hydrolase domain-containing protein): located in, ISS
- AGXT (Alanine--glyoxylate aminotransferase): located in, ISS

phagocytic cup (cellular component, GO:0001891)
- AIF1: located in, ISS

photoreceptor outer segment (cellular component, GO:0001750)
- GNAQ: located in, ISS (part of retina)
- GNA11: located in, ISS (part of retina)

pi-body (cellular component, GO:0071546)
- ASZ1 (Ankyrin repeat, SAM and basic leucine zipper domain-containing protein 1): located in, ISS

plasma membrane (cellular component, GO:0005886)
- CD34: located in, ISS
- MTMR1: located in, ISS
- KCNK2 (Potassium channel domain-containing protein): located in, ISS
- IGF1R (Tyrosine-protein kinase receptor): located in, ISS
- CXCR4: located in, ISS
- ACTG1: located in, ISS
- F7GSI8 (Protein kinase C): located in, ISS
- VCL: located in, ISS
- MC1R (Melanocyte-stimulating hormone receptor): located in, ISS
- AOC1 (Amine oxidase): located in, ISS
- CDH2: located in, ISS
- LHCGR (Lutropin-choriogonadotropic hormone receptor): located in, ISS
- PKP4: located in, ISS
- PLSCR1: located in, ISS
- HMGB1: located in, ISS
- CFTR: located in, ISS
- FLNA: located in, ISS
- STEAP2: located in, ISS
- HPN: located in, ISS
- CD40LG: located in, ISS
- PRNP: located in, ISS
- DPEP1: located in, ISS
- CDK14: located in, ISS
- MLC1: located in, ISS
- HYAL2: located in, ISS
- F7CUS6 (Secretory phospholipase A2 receptor): located in, ISS
- PXN: located in, ISS
- CD19: located in, ISS
- CAV1: located in, ISS
- SOD1: colocalizes with, ISS
- PRKCA (Protein kinase C): located in, ISS
- PTPRO: located in, ISS
- FLCN: located in, ISS
- MME: located in, ISS
- MYO1B: located in, ISS

plasma membrane raft (cellular component, GO:0044853)
- CAV2: located in, ISS PMID:15569306

postsynaptic density (cellular component, GO:0014069)
- CRIPT: located in, ISS

presynapse (cellular component, GO:0098793)
- SEPTIN8: located in, ISS; part of, ISS

protein-DNA complex (cellular component, GO:0032993)
- HMGA2: part of, ISS

protein-containing complex (cellular component, GO:0032991)
- SOX9: part of, ISS
- A6ML05 (DNA excision repair protein ERCC 8-like protein): part of, ISS
- PPM1F: part of, ISS
- PPIB (Peptidyl-prolyl cis-trans isomerase): part of, ISS
- SOD1: part of, ISS
- CRTAP (Cartilage-associated protein): part of, ISS

proton-transporting ATP synthase complex (cellular component, GO:0045259)
- ATP5PO (ATP synthase peripheral stalk subunit OSCP, mitochondrial): part of, ISS

pseudopodium (cellular component, GO:0031143)
- F2RL1 (G-protein coupled receptors family 1 profile domain-containing protein): located in, ISS

recycling endosome (cellular component, GO:0055037)
- MLC1: located in, ISS

recycling endosome membrane (cellular component, GO:0055038)
- CFTR: located in, ISS

ribosome (cellular component, GO:0005840)
- NR0B1: located in, ISS

ripoptosome (cellular component, GO:0097342)
- RIPK1 (Receptor-interacting serine/threonine-protein kinase 1): part of, ISS
- FADD (FAS-associated death domain protein): part of, ISS
- CASP8 (Caspase-8): part of, ISS

rough endoplasmic reticulum (cellular component, GO:0005791)
- PTGDS: located in, ISS

ruffle membrane (cellular component, GO:0032587)
- AIF1: colocalizes with, ISS

sarcolemma (cellular component, GO:0042383)
- ACTN1: located in, ISS

sarcoplasm (cellular component, GO:0016528)
- MB (Myoglobin): located in, ISS
- F7I1V8: located in, ISS

secretory granule (cellular component, GO:0030141)
- VEGFA: located in, ISS

senescence-associated heterochromatin focus (cellular component, GO:0035985)
- HMGA2: located in, ISS

small-subunit processome (cellular component, GO:0032040)
- RPS3A: part of, ISS

smooth muscle dense body (cellular component, GO:0030486)
- ACTN1: located in, ISS

sperm midpiece (cellular component, GO:0097225)
- CFAP69: located in, ISS

spindle midzone (cellular component, GO:0051233)
- PKP4: located in, ISS

spindle pole (cellular component, GO:0000922)
- PKP4: located in, ISS

stress fiber (cellular component, GO:0001725)
- ACTN1: located in, ISS
- GAS2L2: colocalizes with, ISS
- PXN: located in, ISS
- GAS2L1: colocalizes with, ISS

striated muscle thin filament (cellular component, GO:0005865)
- TNNT2 (Troponin T, cardiac muscle): located in, ISS

symbiont cell surface (cellular component, GO:0106139)
- MBL2: is active in, ISS

synapse (cellular component, GO:0045202)
- MME: located in, ISS
- SEPTIN8: located in, ISS

synaptic vesicle (cellular component, GO:0008021)
- MME: located in, ISS

terminal web (cellular component, GO:1990357)
- ACTN1: located in, ISS
- VCL: located in, ISS

trans-Golgi network (cellular component, GO:0005802)
- ARL1: located in, ISS

trans-Golgi network membrane (cellular component, GO:0032588)
- BPNT2: located in, ISS

trans-Golgi network transport vesicle (cellular component, GO:0030140)
- STEAP2: located in, ISS

transcription regulator complex (cellular component, GO:0005667)
- SCX: part of, ISS

troponin complex (cellular component, GO:0005861)
- TNNT2: part of, ISS

vesicle (cellular component, GO:0031982)
- IBSP: located in, ISS
- CAMP: located in, ISS

zonula adherens (cellular component, GO:0005915)
- ACTN1: located in, ISS
- VCL: located in, ISS

(3R)-3-hydroxyacyl-CoA dehydrogenase (NAD+) activity (molecular function, GO:0106386)
- HSD17B8: enables, ISS

1-phosphatidylinositol 4-kinase activity (molecular function, GO:0004430)
- PI4KB: enables, ISS

14-3-3 protein binding (molecular function, GO:0071889)
- PI4KB: enables, ISS

2'-5'-oligoadenylate synthetase activity (molecular function, GO:0001730)
- OAS1: enables, ISS

3'(2'),5'-bisphosphate nucleotidase activity (molecular function, GO:0008441)
- BPNT2: enables, ISS

3',5'-cGMP-stimulated cyclic-nucleotide phosphodiesterase activity (molecular function, GO:0004118)
- PDE10A (Phosphodiesterase): enables, ISS

3',5'-nucleotide bisphosphate phosphatase activity (molecular function, GO:0097657)
- BPNT2: enables, ISS

5'-deoxyribose-5-phosphate lyase activity (molecular function, GO:0051575)
- HMGA2: enables, ISS

AMP binding (molecular function, GO:0016208)
- FBP1: enables, ISS

ATP binding (molecular function, GO:0005524)
- MYO1B: enables, ISS

ATP hydrolysis activity (molecular function, GO:0016887)
- CFTR: enables, ISS

BMP receptor binding (molecular function, GO:0070700)
- BMP2: enables, ISS

C-X-C motif chemokine 12 receptor activity (molecular function, GO:0038147)
- CXCR4: enables, ISS

C2H2 zinc finger domain binding (molecular function, GO:0070742)
- HMGA2: enables, ISS

CD4 receptor binding (molecular function, GO:0042609)
- PLSCR1: enables, ISS

CD40 receptor binding (molecular function, GO:0005174)
- CD40LG: enables, ISS

D1 dopamine receptor binding (molecular function, GO:0031748)
- CAV2: enables, ISS PMID:15569306

DH domain binding (molecular function, GO:0097161)
- F6WF88: enables, ISS

DNA binding (molecular function, GO:0003677)
- SOX9: enables, ISS
- HMGB2: enables, ISS
- PPARGC1A: enables, ISS
- SCX: enables, ISS
- MYC: enables, ISS

DNA binding, bending (molecular function, GO:0008301)
- HMGB2: enables, ISS
- HMGA2: enables, ISS
- HMGB1: enables, ISS
- HMGB3 (High mobility group protein B3): enables, ISS

DNA hairpin binding (molecular function, GO:0032448)
- NR0B1: enables, ISS

DNA-(apurinic or apyrimidinic site) endonuclease activity (molecular function, GO:0003906)
- HMGA2: enables, ISS

DNA-binding transcription activator activity, RNA polymerase II-specific (molecular function, GO:0001228)
- SOX9: enables, ISS
- PLSCR1: enables, ISS

Organism: Callithrix jacchus
